Organism: Homo sapiens
Source: CellMarker 2.0
Tissue: Undefined
Condition: Colorectal cancer liver metastasis

Marker genes (1):
- MZB1 (marginal zone B and B1 cell specific protein): experiment (PMID 34417225)

Cell type: Plasma cell, Undefined, Colorectal cancer liver metastasis
Cell Ontology: CL:0000786
Papers: Spatiotemporal Immune Landscape of Colorectal Cancer Liver Metastasis at Single-Cell Level. Cancer discovery 2021 (PMID 34417225)
